Organism: Homo sapiens
Source: Rat Genome Database disease ontology annotations
Evidence codes: IAGP association of genotype and phenotype

Genes annotated directly (1):
- KMT2D (lysine methyltransferase 2D): IAGP from ClinVar PMID:27993330

Disease: posterior fossa group B ependymoma
A posterior fossa ependymoma that arises in the posterior fossa with characteristic DNA methylation patterns including retention of nuclear H3 p.K28me3 (K27me3) expression, absence of CpG island hypermethylation, absence of global DNA hypomethylation, and absence of EZHIP overexpression.
Identifier: DOID:0081255
Synonyms: Posterior fossa group B (PFB) ependymoma
Parent terms: is a posterior fossa ependymoma
